# Insulitis MP:0004031

Organism: Mus musculus
Source: Enrichr library MGI Mammalian Phenotype Level 4 2024
Set type: genes associated with a phenotype
Resource: http://www.informatics.jax.org/

Genes (22):
- Rapgef3 (Rap guanine nucleotide exchange factor (GEF) 3)
- Ctsl (cathepsin L)
- Pla2g4a (phospholipase A2, group IVA (cytosolic, calcium-dependent))
- Ighm (immunoglobulin heavy constant mu)
- Pdcd1lg2 (programmed cell death 1 ligand 2)
- Aire (autoimmune regulator)
- Mertk (MER proto-oncogene tyrosine kinase)
- Il4 (interleukin 4)
- Mtus1 (mitochondrial tumor suppressor 1)
- Prf1 (perforin 1 (pore forming protein))
- B2m (beta-2 microglobulin)
- Cd38 (CD38 antigen)
- Tlr2 (toll-like receptor 2)
- Ptprn (protein tyrosine phosphatase receptor type N)
- E2f1 (E2F transcription factor 1)
- Ctss (cathepsin S)
- Ciita (class II transactivator)
- Tnfrsf9 (tumor necrosis factor receptor superfamily, member 9)
- INS
- HLA-DQB1
- Mbd2 (methyl-CpG binding domain protein 2)
- Ctsb (cathepsin B)
